# chromosomal disease

Organism: Caenorhabditis elegans
Source: Alliance of Genome Resources disease annotations
Evidence codes: IEA electronic annotation

A genetic disease that has material basis in extra, missing, or re-arranged chromosomes.

Associated genes (1):
- shn-1 (Protein shank): implicated via orthology, IEA based on SHANK3 (Hsa)

Further genes annotated to more specific terms (226):
aatf-1, agns-1, aldo-1, aldo-2, alh-1, alh-2, ape-1, arp-1, arx-6, atx-2, B0281.5, B0281.6, bet-1, C01H6.4, C04F12.8, C27F2.4, C32B5.7, C40A11.2, C40A11.3, C40A11.4, C40A11.6, C40A11.7, C46H11.2, cbp-1, cbs-1,
cbs-2, ced-2, ced-5, ceh-32, ceh-33, ceh-34, cfz-2, che-13, cki-2, coh-1, cor-1, cri-2, cysl-2, daf-12, daf-4, dcr-1, dhs-16, dhs-2, dhs-20, dip-2, dlg-1, dnj-18, dog-1, dph-1, drd-5,
drr-2, dsh-1, dsh-2, dve-1, egl-17, elt-1, ess-2, evl-14, evl-18, eya-1, F22E5.12, F22E5.6, F22E5.8, F37A8.5, F38B6.4, F44B9.8, F53F1.3, fsn-1, gdi-1, gex-2, gon-2, grd-1, grd-11, grd-2, gtl-1,
gtl-2, him-1, hira-1, hmg-11, hog-1, hrg-9, hsp-60, hst-1, igcm-4, itsn-1, jac-1, K02F6.5, K02F6.8, K03B8.6, K07E3.4, K09A9.6, K11H3.3, kin-18, klp-11, kqt-3, lbp-5, lbp-6, lbp-7, lbp-8, let-711,
letm-1, lis-1, mau-2, mbk-1, mbk-2, mdf-1, mdt-15, mec-12, mes-4, met-1, mig-5, mls-1, mom-5, mpk-1, mrpl-15, mrpl-40, msh-2, mthf-1, mys-4, ncbp-2, nfi-1, nhr-48, nsun-1, nsun-5, nud-2,
osta-1, osta-2, osta-3, otub-2, pad-1, pad-2, pash-1, pax-1, pch-2, pgap-1, pifk-1A, pign-1, pisy-1, plx-1, pod-2, pph-4.1, pph-4.2, prdh-1, prkl-1, ptc-1, ptc-3, qua-1, R05G6.4, rbf-1, rcan-1,
ref-2, rfc-2, ric-4, rnp-4, rplp-0, rps-14, rsp-1, sas-1, scc-1, scc-2, scc-3, sdz-35, sec-20, ser-1, set-11, sin-3, sma-6, smc-3, smc-5, snap-1, snap-29, snr-2, sod-1, sod-5, src-1,
src-2, T05E12.3, T08G3.13, T15B7.1, T28F3.5, tba-2, tba-4, tbx-9, tctn-1, tmem-107, tmem-231, tra-1, trm-2A, trpp-10, trxr-2, tufm-1, ucr-2.1, ucr-2.2, ucr-2.3, ufd-1, unc-26, unc-39, unc-40, unc-62, unc-70,
unc-76, vab-3, W06E11.1, W09G3.7, wrt-1, wrt-4, wrt-6, wrt-7, wrt-8, xpb-1, xpd-1, Y37B11A.3, Y47G6A.31, Y54G2A.18, ZC239.14, ZC239.15, ZC239.16, ZC239.17, ZC239.3, ZC239.4, ZC239.5, zig-10, zig-2, zig-3, zig-4,
ztf-14

Identifier: DOID:0080014
Synonyms: Autosomal Chromosome Disorder; autosomal chromosome disorders; Chromosomal Disorder; chromosomal disorders; Chromosome Abnormality Disorder; Chromosome Abnormality Disorders
Parent terms: is a genetic disease; is a Congenital Abnormalities
Child terms with annotated genes: chromosomal duplication syndrome (49); autosomal dominant intellectual developmental disorder type FRA12A (1); mosaic variegated aneuploidy syndrome (3); Sotos syndrome (2); deafness, dystonia, and cerebral hypomyelination (1); Cornelia de Lange syndrome (8); Prader-Willi syndrome (3); Silver-Russell syndrome (1); branchiootorenal syndrome (5); Angelman syndrome (2); holoprosencephaly (19); Beckwith-Wiedemann syndrome (3); Sex Chromosome Disorders (8); Chromosome Deletion (134)
